Organism: Homo sapiens
Source: Probes & Drugs

Targets (6):
- MAPK9 (mitogen-activated protein kinase 9): inhibitor; biochemical pActivity 6.83
- MAPKAPK2 (MAPK activated protein kinase 2): inhibitor; biochemical pActivity 8.44
- MAPK8 (mitogen-activated protein kinase 8): inhibitor; biochemical pActivity 6.28
- MAPK11 (mitogen-activated protein kinase 11): inhibitor; biochemical pActivity 6.84
- MAPK14 (mitogen-activated protein kinase 14): inhibitor; biochemical pActivity 8.42
- MAPK10 (mitogen-activated protein kinase 10): inhibitor; biochemical pActivity 7.35

Compound: RO5040027-000
